GO term: ribonucleoside monophosphate biosynthetic process
Species: Candida parapsilosis CDC317
Database: Gene Ontology annotations
Description: The chemical reactions and pathways resulting in the formation of a ribonucleoside monophosphate, a compound consisting of a nucleobase linked to a ribose sugar esterified with phosphate on the sugar.
Identifier: GO:0009156
Synonyms: ribonucleoside monophosphate anabolism; ribonucleoside monophosphate biosynthesis; ribonucleoside monophosphate formation; ribonucleoside monophosphate synthesis
Parent terms: is a nucleoside monophosphate biosynthetic process
Child terms with annotated genes: purine ribonucleoside monophosphate biosynthetic process (9); pyrimidine ribonucleoside monophosphate biosynthetic process (2)
Aspect: biological process
Evidence codes: IEA electronic annotation

Genes annotated directly: acts upstream of or within, IEA (4):
- PRS1 (ribose phosphate diphosphokinase subunit)
- CPAR2_304260 (ribose phosphate diphosphokinase subunit)
- CPAR2_401280 (ribose phosphate diphosphokinase subunit)
- PRS5 (ribose phosphate diphosphokinase subunit)

Further genes annotated to more specific terms (11):
URA3 URA1 ADE2 AAH1 ADE6 CPAR2_211870 APT1 ADE17 ADE13 ADE5,7 ADE12
